CTCF LUNG HG19
Homo sapiens, ChEA3, ENCODE ChIP-seq library

Content: genes bound by the factor in one ENCODE ChIP-seq experiment

Putative targets (1848):
A2M, AADAT, AAGAB, AANAT, AATF, ABCA1, ABCA17P, ABCA2, ABCC10, ABCD4, ABHD1, ABHD10, ABHD17A, ABHD5, ABLIM3, ABO, ABR, ABRAXAS2, ABT1, ACADVL, ACAP2, ACAT1, ACBD6, ACCS, ACKR3,
ACO1, ACO2, ACOT11, ACOX3, ACSL1, ACTR1A, ADAM17, ADAM19, ADAM22, ADAM32, ADAMTSL5, ADD2, ADPRS, ADSL, AFG2B, AFG3L2, AFTPH, AGAP2-AS1, AGBL3, AGPS, AHCTF1, AHI1, AHI1-DT, AKAP17A, AKAP9,
AKIRIN1, ALDH7A1, ALG10, ALG12, ALG13, ALG5, ALG9, ALKBH3, ALOXE3, AMN1, ANAPC11, ANGEL1, ANGEL2, ANK3, ANKFY1, ANKHD1, ANKHD1-EIF4EBP3, ANKRD20A11P, ANKRD31, ANKRD33, ANKRD36, ANKRD36B, ANKRD44, ANKRD63, ANO6,
ANO8, ANTKMT, AP1B1, AP2B1, AP4E1, AP4M1, AP5Z1, API5, APOBEC3B, APOBEC3D, APOBEC3F, APOBEC3G, APTX, ARB2A, AREG, AREL1, ARF4, ARF6, ARFGAP2, ARFGAP3, ARFRP1, ARG2, ARHGAP42, ARIH1, ARL4A,
ARL8B, ARMC1, ARPC1A, ARPP19, ARSK, ASAH1, ASF1A, ATAD1, ATAD3A, ATAD5, ATG10, ATG16L1, ATG16L2, ATG2B, ATG4B, ATG4C, ATG5, ATG7, ATL2, ATL3, ATN1, ATP13A1, ATP5F1D, ATP5ME, ATP6V0E2,
ATP6V1G2, ATR, ATRN, ATXN7L3B, AXIN1, B3GAT3, B4GALNT1, BACH2, BAK1, BANP, BATF2, BBS1, BBS10, BBS2, BCAR3, BCAS3, BCAS4, BCAT2, BCL2L11, BCL9, BCRP2, BDP1, BEND3, BET1, BICRA,
BIN3, BIRC2, BIRC3, BLOC1S4, BNIP1, BOD1, BOLA1, BOLA3-DT, BORA, BPNT1, BRCA1, BRCA2, BRD3OS, BRK1, BRMS1, BSDC1, BSN-DT, BTC, BUD13, BUD31, C1QL4, C1RL, C1S, C2CD3, C2CD4A,
C2CD4B, CA5B, CAB39L, CAD, CADM1, CALB2, CALR, CAMK2D, CAMKMT, CAPNS1, CASP3, CASP7, CASTOR1, CATSPERD, CATSPERT, CAV1, CBLN2, CBR4, CBX4, CC2D1B, CCBE1, CCDC117, CCDC126, CCDC25, CCDC34,
CCDC6, CCDC7, CCDC74A, CCDC83, CCDC9, CCDC93, CCND1, CCNG1, CCNYL1, CCT2, CCT6B, CCT8, CCZ1, CCZ1B, CD320, CD80, CDADC1, CDC26, CDC42SE1, CDC50A, CDC73, CDCA3, CDCA5, CDK11A, CDK11B,
CDK7, CDKN1C, CDKN2B, CDKN2B-AS1, CDKN2D, CELF1, CENPM, CENPU, CEP20, CEP295, CEP350, CEP43, CEP89, CERK, CES2, CES3, CETN4P, CFAP52, CFAP58, CFL1, CGNL1, CHAC2, CHCHD1, CHCHD5, CHD1L,
CHD8, CHDH, CHEK2, CHMP1B, CHMP2A, CHMP5, CHMP6, CHN1, CHPF2, CHUK, CIAO2B, CIPC, CISD2, CLCN7, CLDND1, CLEC16A, CLINT1, CLK1, CLP1, CLU, CNDP2, CNNM3, CNOT10, CNOT7, CNPY4,
COA5, COA8, COBLL1, COG8, COL6A4P1, COMMD4, COMMD6, COMMD9, COPS4, COPS7A, COPS7B, COQ10A, COQ10B, COQ2, COX16, COX18, COX4I1, COX5A, COX6A1, COXFA4L2, CPAP, CPD, CPEB3, CPSF4, CPT1C,
CRACR2A, CREB3L4, CREBBP, CREG2, CSNK1A1, CSNK1G1, CSNK1G2, CSRP2, CSTF3, CTDP1, CTH, CTNNBIP1, CTR9, CTSL, CTU2, CUL2, CUL9, CWC25, CWF19L1, CX3CL1, CYB561D1, CYRIB, CYTH2, DAGLB, DBF4B,
DCK, DCLRE1B, DCP1A, DCP1B, DCTN1, DCTN5, DCUN1D1, DCXR, DDA1, DDC, DDOST, DDTL, DDX27, DDX46, DDX51, DDX6, DECR1, DEF8, DEFB4B, DENND1B, DENND5A, DHDDS, DHRS13, DHRS7B, DHX33,
DHX36, DHX38, DHX58, DLST, DMAP1, DNAAF10, DNAH6, DNAJB2, DNAJC10, DNAJC11, DNAJC14, DNAJC19, DNAJC25, DNAJC25-GNG10, DNAJC27, DNAJC27-AS1, DNAJC30, DNAJC8, DNAJC9, DNM1L, DNMT3A, DNTTIP1, DOC2B, DPH1, DPH7,
DPY19L1, DPYSL3, DRC2, DRC4, DRC9, DRG1, DRG2, DTL, DUS1L, DUS2, DUSP11, DUSP2, DUSP23, DYNLL1, DYNLT2, DYNLT2B, E2F4, EAPP, ECD, ECE1, ECHDC2, ECHS1, EEF1AKMT2, EEF1G, EEPD1,
EFR3B, EHD2, EHD3, EIF2B1, EIF2B4, EIF2D, EIF3B, EIF3C, EIF3L, EIF4E2, EIF4EBP3, ELAC2, ELMO1, ELOVL7, EMC2, EMC4, EMC6, EMC8, EMC9, EMG1, EML5, EMP2, ENPP4, ENTREP3, EOMES,
EP300, EP400, EPG5, EPOR, EPRS1, ERAL1, ERCC4, ERF, ERGIC1, ERH, ERI1, ERICH1, ERMP1, ERRFI1, ESCO1, ESM1, ESR1, ETFA, ETHE1, ETV3, EXOC6B, EXOG, EXOSC1, EXOSC10, EXOSC5,
EZR, F2R, F5, FADD, FADS1, FAHD2B, FAIM, FAM114A2, FAM124A, FAM131C, FAM133B, FAM13A, FAM149B1, FAM161A, FAM161B, FAM162A, FAM171A2, FAM185A, FAM199X, FAM234A, FAM27C, FAM3C, FAM43A, FAM53B, FAM66A,
FAM66B, FAM66C, FAM66D, FAM66E, FAM86B2, FAM86C2P, FAM86EP, FAN1, FASN, FASTKD5, FAU, FBXL9P, FBXO25, FBXO31, FBXO34, FBXO4, FBXO46, FBXO47, FBXO7, FCF1, FCHO2, FCSK, FDPS, FDX2, FGD6,
FGF9, FHIP1B, FHIP2A, FIBP, FILIP1, FITM2, FKBP15, FKBP1A, FKBP1A-SDCBP2, FKBP7, FLYWCH2, FNIP2, FNTB, FOSL2, FOXA3, FOXK1, FOXRED2, FPGT, FPGT-TNNI3K, FRA10AC1, FRAT2, FRG1, FRMD4B, FTL, FTSJ1,
FTSJ3, FUT4, FYN, FZD1, FZD3, FZD4, FZD9, G6PC3, GAB1, GABARAP, GALE, GALK2, GALM, GALNT10, GALNT12, GALNT14, GALP, GAPDH, GAPVD1, GAS2L1, GATC, GATD1, GBA1, GBP1P1, GCC2,
GCHFR, GCLC, GDAP1, GDE1, GDPD1, GEM, GEMIN2, GEMIN5, GET4, GFM2, GFOD2, GGA1, GGACT, GGCT, GGT7, GHDC, GINS2, GINS3, GJC3, GLCE, GLO1, GLRX3, GLRX5, GLS, GMDS,
GMEB1, GNAS-AS1, GNB1L, GNB2, GNPDA1, GNPDA2, GNPTG, GNS, GOLGA1, GOLT1B, GOPC, GOT2, GPAA1, GPAM, GPATCH2, GPBP1, GPR160, GPR19, GPRC5B, GPSM2, GREB1L, GRIK4, GRIN2C, GRK4, GRN,
GSTK1, GSTP1, GSTT2, GTF2F2, GTF2H3, GTF2H5, GTPBP8, GTSE1, GUCY1B1, GUK1, GUSB, GUSBP4, GYG1, H1-10, H2BC15, H3-3A, H3P6, H4C12, H4C4, HADH, HARS1, HASPIN, HAUS5, HAUS6, HAUS8,
HAX1, HBQ1, HBS1L, HDAC5, HDAC6, HEATR1, HEATR5A, HEBP2, HECW2, HERC1, HERC3, HERPUD2, HES6, HGH1, HIBCH, HIC1, HIRA, HLA-DPB2, HMBOX1, HMGN3, HMOX1, HNRNPAB, HNRNPC, HNRNPM, HNRNPUL1,
HPS6, HSBP1L1, HSD17B11, HSD17B6, HSDL2, HSP90AB1, HSPA14, HSPA2, HSPA4L, HSPE1, HSPE1-MOB4, HSPH1, HTR1E, HTT-AS, HYCC2, ICA1L, IDE, IDH3B, IDH3G, IER3IP1, IFFO1, IFI27L2, IFI35, IFRD2, IFT20,
IFT22, IFT46, IFT56, IFT57, IKZF5, IL15RA, IL17RA, IL18, IL1RAP, IL6R, IL6ST, IMMP2L, IMPACT, IMPDH2, INCA1, INKA1, INO80B, INO80B-WBP1, INO80C, INO80D, INO80E, INPP5B, INPP5F, INTS11, INTS4,
INTS7, IPO11, IPO4, IPO8, IQCB1, IQCC, IQCE, IRF1, IRF2BP1, IRF9, ISG15, ISM1, ITGB1BP1, ITPK1, ITPR1, IWS1, JADE1, JAK2, JMJD8, JPX, JRK, KANSL2, KANSL3, KAT2B, KAT7,
KBTBD7, KCNJ11, KCNK5, KCTD12, KCTD18, KCTD2, KCTD5, KDELR2, KGD4, KHDC4, KHDRBS1, KIAA1191, KIAA2013, KIF15, KIF27, KIF2A, KIF6, KIFAP3, KITLG, KLHDC10, KLHDC2, KLHDC9, KLHL27, KNTC1, KPNA5,
KPNA6, KRAS, KRR1, KRTCAP2, KYAT1, LAMTOR2, LARP1B, LARP7, LARS2, LDHD, LETMD1, LIAS, LIG3, LIMA1, LIN37, LIN7B, LINC00235, LINC00240, LIX1, LMF2, LONP1, LPAR1, LPCAT3, LPIN1, LRATD2,
LRCH4, LRIF1, LRRC1, LRRC14, LRRC20, LRRC23, LRRC40, LRRC46, LRRC47, LRRC56, LRRC59, LRRC71, LRRC8A, LRRC8C, LRRFIP2, LRRIQ3, LRRTM3, LRSAM1, LSM10, LSM3, LSM5, LTV1, LUZP1, LXN, LYAR,
LYRM4, LZTR1, MAD2L1, MAEA, MAGOHB, MALL, MAML1, MAN1B1, MAN2A1, MANBAL, MANF, MAOA, MAP1S, MAP3K13, MAP3K20, MAP4K5, MARCHF5, MARF1, MARK3, MARS1, MAST1, MAU2, MBD5, MBLAC2, MBTD1,
MCF2L-AS1, MCM3AP-AS1, MCM4, MCOLN1, MDC1, MDGA1, MDM2, MDP1, MEAF6, MED12L, MED17, MED20, MED25, MED26, MED27, MED29, MEGF9, MELTF-AS1, MERTK, MEST, METAP1D, METTL1, METTL2A, MFAP1, MFAP3,
MFHAS1, MFN1, MGAT4B, MICAL1, MICU2, MIEF2, MIEN1, MIGA1, MIMS1, MINDY1, MINDY3, MIR1247, MIR1281, MIR130A, MIR155HG, MIR22, MIR2277, MIR3188, MIR320A, MIR3928, MIR3939, MIR4787, MIR520C, MIS18A, MIX23,
MLLT11, MLST8, MMP10, MNMIP1, MOB1A, MOB3B, MORC4, MORF4L1, MOXD1, MPDU1, MPHOSPH8, MRAS, MREG, MRM2, MRM3, MROCKI, MRPL1, MRPL10, MRPL12, MRPL19, MRPL20, MRPL23, MRPL28, MRPL38, MRPL40,
MRPL44, MRPL49, MRPL54, MRPL55, MRPS10, MRPS15, MRPS17, MRPS2, MRPS25, MRPS26, MRPS34, MT1DP, MT1X, MTARC2, MTCH2, MTF2, MTFR1L, MTHFD1L, MTHFSD, MTIF3, MTMR6, MTMR9, MTO1, MUS81, MVP,
MYBL1, MYL6, MZF1, MZT1, NAA20, NAE1, NAF1, NANP, NAPB, NARS2, NAT10, NBAS, NBEA, NBEAL2, NBPF3, NCAPH2, NCEH1, NCKAP1, NCKIPSD, NCOA3, NCOA4, NCOA5, NCSTN, NDC1, NDOR1,
NDST2, NDST3, NDUFA10, NDUFA12, NDUFA13, NDUFA3, NDUFA5, NDUFA7, NDUFB6, NDUFS7, NDUFV3, NEDD4, NEIL2, NEK5, NEMF, NF2, NFATC4, NFKB2, NFKBIA, NFKBIL1, NFS1, NFX1, NFYB, NGDN, NHP2,
NICN1, NIPA2, NKAP, NKIRAS1, NKTR, NLRP1, NLRX1, NMU, NMUR1, NOC2L, NOC4L, NOL12, NOL7, NOL9, NOLC1, NOP16, NOP53, NOP56, NOXA1, NPC2, NPHP4, NPLOC4, NPRL3, NPTN, NR2C2AP,
NR2F1, NR4A3, NRDC, NRF1, NSMAF, NSMCE1, NSMCE3, NSUN5P2, NSUN6, NSUN7, NT5DC3, NTHL1, NUBPL, NUCB1, NUDC, NUDT1, NUDT17, NUDT21, NUDT22, NUDT4B, NUDT8, NUF2, NUP155, NUP205, NUP214,
NUP35, NUP43, NUP58, NXF1, NXPE3, NXT1, OAF, ODAD3, OLA1, OR2T12, ORM1, OSBPL5, OSBPL6, OSCP1, OST4, OSTM1, OTUB2, OTUD3, OVCA2, P4HTM, PABIR1, PAG1, PALB2, PALM3, PANK2,
PAPOLA, PAQR3, PARD6A, PARL, PBLD, PCDH15, PCDHB12, PCDHB5, PCDHGA11, PCGF6, PCIF1, PCMTD2, PCNX1, PDAP1, PDCL3, PDLIM1, PDSS2, PDZD9, PELI2, PER1, PEX10, PEX11G, PEX12, PEX14, PEX16,
PEX19, PFAS, PFDN5, PGBD1, PGBD2, PHAX, PHB2, PHC3, PHF11, PHOSPHO2, PIAS2, PIGF, PIGG, PIGW, PIGX, PIK3IP1, PIK3R2, PILRB, PIN4, PIPOX, PIR, PITPNA, PKD1, PKD2L2, PKHD1L1,
PKIB, PLAG1, PLCL1, PLCXD1, PLEKHA8P1, PLEKHM3, PLK3, PLPP6, PLRG1, PML, PMPCB, PMS1, PNPO, PNPT1, PODNL1, POLB, POLD3, POLDIP2, POLDIP3, POLE4, POLI, POLR1H, POLR2C, POLR2F, POLR2H,
POLR2J, POLR2J2, POLR2J3, POLR3B, POLR3D, POLRMT, POMT1, POMT2, POMZP3, POP4, POT1, PPA2, PPAT, PPCDC, PPIH, PPIL2, PPIL4, PPM1G, PPM1K, PPME1, PPP1R15A, PPP1R37, PPP1R8, PPP1R9A, PPP3CB,
PPP3CC, PPP4R3B, PPP5C, PPP6C, PPT1, PRAME, PRB2, PRDM1, PRDM6, PRDX4, PREPL, PRICKLE2, PRKAG2, PRKDC, PRMT7, PRNP, PRPF31, PRPF40B, PRPF8, PRR7, PRRC1, PRTFDC1, PSD3, PSMB6, PSMC1,
PSMC3IP, PSMC4, PSMD5, PSMD8, PSME3, PTCD1, PTDSS2, PTMA, PTP4A2, PTPRK, PTPRM, PTRH1, PTTG1, PUF60, PXK, QDPR, QRFP, QTRT1, QTRT2, R3HDM4, RAB10, RAB14, RAB18, RAB1A, RAB24,
RAB3A, RAB8A, RABGGTA, RABL2B, RAD21L1, RAD23A, RAD51D, RAD52, RANGRF, RASEF, RASGRF2, RASGRP1, RB1, RB1CC1, RBBP6, RBL2, RBM22, RBM34, RBM41, RBM42, RBM48, RBM6, RBPJ, RBX1, RCE1,
RCN2, REEP4, RELT, RERE, RERG, RFC3, RFESD, RFPL1, RFT1, RFXANK, RFXAP, RGPD8, RGS16, RGS2, RGS9, RHBDD2, RHOB, RIDA, RIGI, RIMBP3B, RIMKLB, RINT1, RLF, RMDN1, RMDN3,
RNASE8, RNF166, RNF185, RNF216, RNF216P1, RNF220, RNF41, RNF6, RNF8, RNLS, RNPS1, RNU11, ROMO1, ROPN1B, ROPN1L, RP9P, RPA1, RPL12, RPL17, RPL18A, RPL3, RPL36, RPL36A, RPL36A-HNRNPH2, RPL5,
RPL7A, RPL9, RPP30, RPS19BP1, RPS21, RPS3, RPS4X, RPS6KB2, RPS7, RPSA, RPTOR, RRN3, RRP12, RRP1B, RRP8, RRP9, RSBN1L, RSF1, RSL1D1, RSPH1, RSRC1, RTCA, RTL8C, RTN3, RUBCN,
RUFY4, RUVBL2, RWDD1, RWDD2B, RWDD3, RWDD4, S100PBP, S1PR4, SAE1, SAMD8, SAP18, SAP30BP, SAP30L, SARS2, SBDS, SCAF1, SCAF8, SCAI, SCAMP1, SCAMP4, SCNM1, SCO1, SCO2, SCRN2, SDAD1,
SDC1, SDF2L1, SDHAF1, SDHAP1, SDHAP2, SDHB, SDHC, SDR39U1, SEC13, SEC23B, SEC61G, SELL, SEM1, SERAC1, SERPINB9, SERTAD2, SETD6, SETX, SEZ6, SF3A1, SF3A2, SF3B2, SF3B5, SGCE, SGMS1,
SGPP1, SGSM3, SH2B1, SH2D3A, SH3BGRL3, SH3RF1, SHMT2, SIGLEC7, SIRT1, SKA3, SKIC3, SLAIN2, SLC12A2-DT, SLC13A2, SLC14A2, SLC16A1, SLC16A14, SLC19A1, SLC19A2, SLC25A19, SLC25A29, SLC25A38, SLC25A39, SLC25A4, SLC25A42,
SLC25A48, SLC25A51, SLC25A53, SLC26A6, SLC27A2, SLC2A8, SLC30A9, SLC31A1, SLC35A1, SLC35A4, SLC35B1, SLC35D4, SLC35G1, SLC37A3, SLC39A11, SLC39A6, SLC39A9, SLC48A1, SLC4A2, SLC4A8, SLC50A1, SLC75A1, SLC7A11, SLC7A6OS, SLC9A5,
SLC9A6, SLX1B, SMAP2, SMARCAL1, SMC1A, SMG1, SMIM11, SNAPC2, SNAPC3, SNAPIN, SNHG11, SNHG12, SNIP1, SNORA17A, SNORD116-8, SNORD61, SNRK, SNRNP27, SNRNP40, SNRPA1, SNRPB2, SNRPF, SNU13, SNX3, SNX9,
SOCS4, SOCS5, SOD1, SOS1, SOX13, SP110, SP2, SP4, SPA17, SPAG16, SPAG5, SPAST, SPATA24, SPATA4, SPATA7, SPATS2L, SPCS2, SPECC1, SPECC1L, SPINK2, SPPL2A, SPPL3, SPRY4, SPSB2, SPSB4,
SPTLC1, SPTSSA, SPTY2D1, SRBD1, SREK1IP1, SRF, SRFBP1, SRP19, SRP68, SRRM3, SRRT, SRSF11, SSBP1, SSRP1, SSU72, STAG1, STEAP1, STEAP1B, STIM2, STIMATE, STIMATE-MUSTN1, STK17B, STOML2, STRBP, STX18,
STYK1, SUB1, SULF2, SUMF2, SUPT5H, SUPV3L1, SURF4, SURF6, SVIP, SYCE3, SYNGR1, SYNGR2, TAB1, TAF11, TAF15, TAF1C, TAF5, TAF7, TAFA2, TAGLN2, TBC1D13, TBC1D22A, TBCCD1, TBL3, TBX1,
TCF12, TCIRG1, TCOF1, TCTN1, TDG, TDP1, TDRD3, TEN1, TEN1-CDK3, TERF1, TESK2, TEX22, TFCP2, TFDP2, TFG, TGDS, TGOLN2, THAP3, THBD, THOC1, THSD7A, THUMPD1, THUMPD3, THYN1, TIMM22,
TIMP2, TIPRL, TK1, TKFC, TLR10, TLR5, TM2D3, TMBIM1, TMBIM4, TMC4, TMC7, TMED1, TMED7, TMED7-TICAM2, TMED9, TMEM102, TMEM135, TMEM14C, TMEM150A, TMEM167B, TMEM175, TMEM18, TMEM184A, TMEM184C, TMEM198,
TMEM201, TMEM203, TMEM209, TMEM223, TMEM242, TMEM255B, TMEM35B, TMEM41A, TMEM51, TMEM97, TMPO, TMT1B, TMX4, TNKS2, TNS3, TOMM20L, TOMM22, TOMM40, TOMM5, TONSL, TOX4, TP53, TP53I11, TPCN1, TPD52L1,
TPGS2, TPK1, TPPP3, TPRA1, TPST1, TPX2, TRADD, TRAF1, TRAF4, TRAK2, TRAM1, TRAPPC2B, TRAPPC4, TRAPPC5, TRIAP1, TRIM21, TRIM38, TRIM52, TRIM62, TRIT1, TRMT10C, TRMT1L, TRMT2A, TRMT44, TRMT6,
TRPC4AP, TRPT1, TRUB1, TSFM, TSLIG3B, TSNAXIP1, TSPAN12, TSPAN32, TSPAN4, TSPAN6, TSSK3, TST, TSTD1, TSTD2, TTC17, TTC21B, TTC22, TTC31, TTC5, TTC8, TTI2, TTLL4, TUBBP5, TUBE1, TUBGCP5,
TUSC2, TUT1, TUT7, TVP23B, TXN2, TXNDC16, TXNRD1, TYK2, TYSND1, TYW3, U2AF1L4, U2SURP, UBA3, UBA7, UBALD1, UBAP1, UBASH3B, UBE2F, UBE2F-SCLY, UBE2I, UBE2J2, UBE2K, UBE2L6, UBE2Z, UBE3D,
UBFD1, UBL7, UBOX5, UBR4, UBXN11, UBXN8, UFL1, UGGT2, ULK2, ULK3, ULK4P3, UNC50, UNC79, UPF2, UPRT, UQCRB, URB2, URM1, UROD, USP15, USP19, USP2, USP20, USP39, USP42,
USPL1, UTP15, VASP, VAT1, VCPIP1, VMAC, VPS11, VPS13A, VPS33B, VPS37A, VPS37D, VPS72, VPS8, VTN, VTRNA2-1, WARS2, WASHC2A, WASHC2C, WASHC4, WBP11, WDFY1, WDFY2, WDR18, WDR27, WDR33,
WDR4, WDR45B, WDR53, WDR73, WFDC3, WIF1, WIPI2, WIZ, WRAP73, WRNIP1, WSCD2, XKR9, XPR1, XRCC3, XRN2, XRRA1, XTBD1, XYLB, YAE1, YARS2, YBX3, YIPF1, YJU2B, YKT6, YRDC,
YTHDC1, YTHDF1, ZBED11, ZBTB20, ZBTB24, ZBTB33, ZBTB43, ZBTB49, ZBTB7A, ZC2HC1A, ZC3H10, ZC3H11A, ZC3H13, ZC3H7B, ZC4H2, ZCCHC8, ZCCHC9, ZDHHC6, ZDHHC7, ZFP1, ZFP14, ZFP3, ZFP62, ZFYVE16, ZFYVE19,
ZKSCAN5, ZMAT2, ZMYM2, ZMYM6, ZNF10, ZNF135, ZNF143, ZNF148, ZNF169, ZNF184, ZNF197, ZNF202, ZNF211, ZNF225, ZNF268, ZNF271P, ZNF28, ZNF280C, ZNF282, ZNF286A, ZNF287, ZNF30, ZNF302, ZNF317, ZNF337,
ZNF341, ZNF350, ZNF354B, ZNF384, ZNF398, ZNF419, ZNF425, ZNF442, ZNF445, ZNF451, ZNF462, ZNF473, ZNF497, ZNF500, ZNF502, ZNF503, ZNF547, ZNF548, ZNF549, ZNF555, ZNF565, ZNF571, ZNF573, ZNF582, ZNF586,
ZNF589, ZNF607, ZNF613, ZNF614, ZNF616, ZNF627, ZNF629, ZNF649, ZNF653, ZNF658, ZNF668, ZNF671, ZNF674, ZNF691, ZNF696, ZNF7, ZNF709, ZNF71, ZNF746, ZNF76, ZNF761, ZNF766, ZNF767P, ZNF770, ZNF778,
ZNF781, ZNF783, ZNF785, ZNF788P, ZNF789, ZNF799, ZNF805, ZNF814, ZNF830, ZNF880, ZNF883, ZNG1A, ZNG1F, ZNHIT3, ZNHIT6, ZNRD2, ZRANB2, ZSCAN12, ZSCAN25, ZSCAN30, ZSWIM8, ZWILCH, ZXDC
